# imaginal disc eversion

Organism: Drosophila melanogaster
Source: Gene Ontology annotations
Aspect: biological process
Evidence codes: IMP mutant phenotype; TAS traceable author statement

The eversion (turning inside out) of imaginal discs from their peripodial sacs, resulting in movement of the epithelium to the outside of the larval epidermis.

Genes annotated directly (7):
- Mmp1 (Matrix metalloproteinase 1): involved in, IMP PMID:17301221; IMP PMID:19196956
- puc (puckered): involved in, IMP PMID:15363413
- ImpE3 (Ecdysone-inducible gene E3): involved in, TAS PMID:8253272
- hep (hemipterous): involved in, IMP PMID:15363413; IMP PMID:17301221
- ImpE2 (Ecdysone-inducible gene E2): involved in, TAS PMID:8253272
- Mmp2 (Matrix metalloproteinase 2): involved in, IMP PMID:17301221
- ImpE1 (Ecdysone-inducible gene E1): involved in, TAS PMID:8253272

Identifier: GO:0007561
Parent terms: is a post-embryonic animal morphogenesis; part of imaginal disc morphogenesis
